Spasms X-Linked
Homo sapiens, Enrichr library GeDiPNet 2023

Set type: genes associated with a disease
Resource: http://gedipnet.bicnirrh.res.in/

Genes (20):
- ARHGEF15 (Rho guanine nucleotide exchange factor 15)
- ARX (aristaless related homeobox)
- CACNA2D2 (calcium voltage-gated channel auxiliary subunit alpha2delta 2)
- CAMK2G (calcium/calmodulin dependent protein kinase II gamma)
- CDKL5 (cyclin dependent kinase like 5)
- DNM1 (dynamin 1)
- GNAO1 (G protein subunit alpha o1)
- HCN1 (hyperpolarization activated cyclic nucleotide gated potassium channel 1)
- KCNQ2 (potassium voltage-gated channel subfamily Q member 2)
- NECAP1 (NECAP endocytosis associated 1)
- NPHP3-ACAD11 (NPHP3-ACAD11 readthrough (NMD candidate))
- PIGQ (phosphatidylinositol glycan anchor biosynthesis class Q)
- SCN1A (sodium voltage-gated channel alpha subunit 1)
- SCN1A-AS1 (SCN1A and SCN9A antisense RNA 1)
- SCN8A (sodium voltage-gated channel alpha subunit 8)
- SIK1 (salt inducible kinase 1)
- SLC25A22 (solute carrier family 25 member 22)
- SPTAN1 (spectrin alpha, non-erythrocytic 1)
- STXBP1 (syntaxin binding protein 1)
- UBA5 (ubiquitin like modifier activating enzyme 5)
